Organism: Xenopus tropicalis
Source: Alliance of Genome Resources disease annotations
Evidence codes: IEA electronic annotation

Associated genes (1):
- cdk6 (cyclin-dependent kinase 6): implicated via orthology, IEA based on CDK6 (Hsa)

Disease: primary autosomal recessive microcephaly 12
A primary autosomal recessive microcephaly that has material basis in homozygous or compound heterozygous mutation in the CDK6 gene on chromosome 7q21.
Identifier: DOID:0070284
Synonyms: CDK6-related condition; MCPH12
Parent terms: is a autosomal recessive primary microcephaly
